microRNA: hsa-miR-668-3p
Species: Homo sapiens
Database: ENCORI (starBase), predicted sites supported by Argonaute CLIP-seq

Targets (1047):
TMEM237, ATP1B1, WIPI2, MS4A1, OXSR1, SREK1, ZNF512, MLXIP, ATRIP, TPD52L2, PFKFB3, COTL1, CCT6A, WDR82, CLN8, PWP1, UBC, PRKX, TMOD3, IGSF3, BRIP1, NR4A3, EFHD1, TRIM2, POMT2,
CISD2, CANX, ATIC, U2AF2, NBPF15, NOTCH2, DAP, MRPL35, AR, ESYT2, MTMR6, HIPK2, CPOX, RPL22, PEG3, GNAI2, PHKA1, CDK19, CCSER2, MSH6, TOMM6, TMEM170A, TTC14, GDNF, NCDN,
CDH5, SH3BP5, SRP72, CACUL1, KITLG, ZMAT3, PDLIM5, VHL, CLDN5, ISLR, PTPN1, TUB, DCLRE1B, KMT5B, TPPP, NAPB, KLF2, MIDEAS, TCF4, ZNF281, KMT2A, SH2B3, DESI2, KIF13B, PANX1,
GFOD1, LPCAT1, EDEM1, RAP2A, RNF103, KRIT1, GNAI3, EPHA4, DYRK2, ICE1, NFIX, XRCC5, EIF5, FNBP1L, ATP1B3, PITPNA, DGKQ, MYH10, LEMD3, DTX3L, GPM6B, CSNK1G3, NHSL3, BRCA1, ZDHHC18,
DLG3, PEG10, HDAC4, NFKBIA, DEGS1, PTPRU, KIF3B, CPNE3, ZNF516, LIF, SLC39A10, TP53BP2, MMP1, CALM1, SP3, RPL13, RSF1, NEMP1, PDIA3, ZNF460, FNBP1, FAM168B, BRPF3, AAK1, XPO4,
AFF4, BRMS1L, SH3PXD2A, GOSR2, GNS, PRKCB, SLC6A15, ZFYVE16, RAB23, FGFR1OP2, ZFHX3, GGPS1, SPC24, PRDM2, RALGPS2, ZBTB5, NFATC2IP, PISD, TAF3, ADARB1, ANKRD13A, DCP1A, DYNLT3, QTRT1, MAP2K4,
RAB8A, MTHFD1, XIAP, PALM2AKAP2, PARD6B, LGALSL, SYT11, CSNK1A1, DUSP18, FOS, IQGAP1, PRDX3, OTUD4, DIS3, MAP3K14, PPIL4, RRS1, EPG5, GMFB, SART3, PPP1R3C, PGRMC1, TRIM8, PROX1, USP3,
HSPA5, CDC50B, ENTPD6, HES1, ERCC2, PCNX3, CLCN7, NKTR, NCK2, GNPNAT1, SPEN, RCHY1, DCAF7, HIGD1A, ELOVL5, LSM14B, PHETA1, CPD, OGA, MCM8, SLC30A1, NUDT4, CRACR2B, SFXN5, ZNF445,
CYB5R3, WBP1L, CBX6, PPP1CC, TOP1, ZRANB2, ETS1, MOCS2, HCFC1, CFL1, ARHGEF12, C15orf40, ZBTB20, BUB3, EFCAB14, CMTM6, PHC3, CDC42SE1, OSBP, FAM149B1, HMG20A, RBM8A, TCOF1, NF1, GINS1,
GTF2E1, ANKRD11, XRCC3, LMAN1, AC126283.1, RGMB, ADAP1, METAP2, ANKRD28, SLC38A10, GPX3, STEAP2, SELENOI, SLC9A1, IGF2, SNCA, IL1R1, ARHGAP12, PSMB5, RYR2, BRWD1, ANK2, ARL5B, FNIP2, GRB10,
AKR1B1, SQSTM1, ASH2L, TTC3, CTDNEP1, GLG1, CTDSPL, SLC26A2, LRCH3, DR1, NCOA4, TMEM127, NAA50, IRF2BP2, CDIPT, SLC22A23, GPR137C, PTPN14, ARHGAP19, PRDX2, HIC2, IPO5, ZBTB38, SLC30A6, RGL1,
PAK3, RNF214, LIFR, SFT2D3, GNA13, SLC25A32, SSH2, SH3GLB1, MRPS25, FAM131B, MARS1, SRGAP1, SMIM13, GABPB2, NOVA1, MEF2A, PMP22, DHX33, PLOD1, CDK9, PTPN11, CASP7, PLD1, AC006030.1, ANKRD49,
DCN, RREB1, CCN2, PROSER2, PDXK, IKZF2, BCAP29, SOX4, SLF2, NUP155, B4GALT6, TRPS1, NEDD4L, BBX, DCTN3, CALM3, MALT1, RNF220, ARFGEF2, FXR1, RPRD1A, CTNNB1, HMGB3, C11orf87, DPYSL2,
ZNF217, BCCIP, ATP2B4, NSMF, RAB18, COQ7, EIF4G1, NEXMIF, ENAH, CDC73, RBM5, MINDY2, SLIT3, UNKL, USP53, MRPL42, RIMOC1, RECQL4, PODXL, ALDH1A1, KHDC4, USP33, PPM1H, MAP1B, ZNRF1,
PELI1, DST, SYNGR3, ZNF260, TMX3, PDCD2, SEMA3C, PON2, CDKN1A, KDM7A, ZBTB4, BCL6B, CNN2, SF3B1, RFLNB, PPFIBP1, PDGFA, CYREN, MAP3K4, NR3C1, CDH1, G3BP1, FIGN, ARK2N, LIPG,
TIPARP, PSME3, BTBD10, CDC6, PINK1, SLC75A1, PDXP, ARL10, TMEM106C, MKLN1, CDV3, LANCL1, GTPBP2, IL6ST, ATXN2L, IP6K1, TMEM245, RALGAPB, STK38L, CHST14, KLHL28, MXI1, EIF4EBP1, PLA2G12A, NUS1,
PGM2L1, COL3A1, TMEM47, NUDT21, ST3GAL1, NOLC1, RMI2, QKI, RC3H1, NELFA, POLA2, COPZ1, APOOL, CNOT6L, AMOTL2, TOP2A, LUC7L3, GIT1, ATP9A, RBM47, MME, GPR107, CD164, ELF1, KLF9,
MRTFB, PAPOLA, LRATD2, MAP2, PXN, PPP2R5D, FBXO30, NRXN1, UNG, CECR2, UBXN4, TRAPPC3, ADAM10, SIKE1, USP38, FOSL2, RUFY3, PROCR, SNIP1, KIF1B, YPEL2, API5, PTPA, FLI1, CD81,
AC015813.2, ENO1, RNF141, FAF2, TBX3, CLCN6, GRSF1, NUFIP2, NKAPD1, MCL1, PIM3, ZNF627, ATF1, SLC26A1, KBTBD6, PAICS, AC012213.5, ABHD2, TNRC6B, NFIC, ATXN7, GABRA2, CNRIP1, Z83844.2, CYTH3,
CSNK1D, CD47, PRKD3, NDUFAB1, MIB1, UBE2Z, SEL1L, RARG, ARHGEF17, RAD23B, ZFTA, TOP3A, ATP6V0A2, LRIF1, WWC3, SLC12A5, SAP30BP, SLC41A1, SPOCK3, XBP1, SLC38A2, LRCH2, FOXRED1, PLEKHA3, ZCCHC14,
TRIB1, COPG1, PLXNA1, WEE1, RAPH1, NCAM2, TP53INP1, NSD2, TNKS, MYPN, FOXO3, TRAPPC14, PPP1R9A, SLC43A3, GNB1, HDHD5, MFSD6, SMCHD1, TECPR2, PFKM, GMCL1, TMEM151A, POLR3D, FGD4, ROCK2,
COA1, UBE2G2, NDRG4, USP47, RBBP5, DCK, CDK6, DDX3Y, CAPRIN1, PRKAR2B, SCRN1, SPHK1, MMP3, KCTD12, STMN1, DSG2, PRKAR1A, TIMP2, ID4, CGGBP1, AHRR, XKR8, FARSA, KANSL3, SCD,
DCTN1, WNK2, ECHDC1, DSTYK, TARS2, BPNT2, EPAS1, GATA2, COPRS, ALCAM, C5orf24, IFNGR1, FOXK1, GINS2, FIGNL1, CSRNP3, SOCS3, NCAM1, ASXL1, PKDCC, SNX27, NEB, ANO6, TFRC, PDE4B,
MBNL1, USF3, PLPP6, AEN, LETM1, MIER3, GLRX, GGNBP2, KAT7, BMI1, TENT5C, DSTN, GLOD4, SMAD4, CEP15, TMEM33, ARF6, ANKRD52, ZDHHC21, SPTLC1, ADAM9, SMAD3, TP53RK, RAMAC, NCS1,
CNOT6, LPIN2, GOLGA7, FRK, NHLRC2, VWA8, CYB5B, GFRA1, RAPGEF5, PHF14, FBN2, DYNC1LI2, MMAB, USP22, ARHGAP5, TRAF4, ZC3H11A, EGR1, SIK1, CRTC2, TMEM121B, MAGT1, CARS1, HIPK1, MALL,
MED13, SLC31A1, ZNF644, NFIB, ZNF106, OPN3, FBXL19, KLHL21, TEX2, PDE8A, IRF4, LDLR, NIPSNAP1, HIGD2A, PAFAH1B2, PHF12, DUSP3, IDS, SKIDA1, SVIP, KLF12, EPSTI1, ITM2B, BTG1, LAPTM4B,
RUBCN, GSPT1, CLDN4, RABGGTB, MTCH2, PRRX1, LASP1, TEAD1, ZNF614, CDH2, H3-3B, PPP2R1A, TMEM41B, ACSL4, EID2, UNC119B, CLCC1, SPPL3, SASH1, GPR137B, NAP1L1, NUP205, SLC35B4, AGPAT5, ERCC3,
PPIB, PSMD12, NREP, SCOC, HMGCS1, PAPOLG, POLR1D, BAALC, RBM12B, SLC2A3, DDX3X, RER1, PRRC2C, PPP2R2A, MRPS35, MTERF4, DRC4, ARHGAP35, SMARCAD1, LRRC58, EMSY, BTG2, GALNT2, PAG1, VPS13B,
CCDC117, SGPL1, STRN, RRBP1, SIAH2, POPDC1, EMP1, IER5, SEPTIN9, LCMT2, MITF, SENP5, ATP2B1, NPAT, RSL24D1, GCC1, ZNF12, TBL1X, TAOK1, PRKCI, ZBED6, ACOX1, H1-0, RBFOX1, SLC60A2,
PPAT, FOXK2, COMMD3-BMI1, S100PBP, HNRNPH3, TXNDC15, COPS3, ERO1A, SCAMP4, KIAA0232, AUTS2, LRP6, TRIM22, SNAP91, B4GALT1, ETF1, GRB7, PRKCA, PAIP2B, ZNF655, NIPA1, MID1, TCERG1, CHRNB2, CS,
ZNFX1, PSMA7, RBM23, RPS6KA3, PHF21A, AC132217.2, TMEM69, PBX1, DNAJB1, ARNT2, C1orf115, EP400, MMP15, NCLN, TACC1, CNTN1, CTDSPL2, AURKA, STT3B, PIM1, ARHGDIA, YOD1, MIS12, HSPA9, ZNRF3,
CCDC137, TGOLN2, ILF3, BAX, YES1, POFUT1, ADIPOR2, EIF4EBP2, ERRFI1, FHIP2B, DPF2, ARMC1, SLC25A24, TMEM70, CCP110, PLAGL2, BAZ1B, KPNA4, MSMO1, UBR4, CDC42BPB, ADAMTS5, SMOC1, SLC16A6, TMEM138,
EFNB3, ZGRF1, OXR1, ASCC3, CPSF7, DEPDC1, SLC25A36, TFAP2A, NECAP1, RBMX, SCAF4, DFFA, CD55, TFDP2, HAPSTR1, BCAS3, CHD4, NOL12, PIK3R3, SYN1, NLGN2, RHOU, CRKL, UBL4A, PRP4K,
RBM15B, C6orf89, DYNLRB1, FNTB, PPP2R5E, RASSF3, USP10, MFHAS1, HMGCR, RMDN3, AQP4, KLF3, PRKAB2, ACTN1, SERTAD2, CDC27, MKI67, SSR3, IPO7, SEC16A, TNS3, CDK8, TADA1, GPBP1L1, PGF,
PEA15, SMAD5, KIF1A, MGAT1, LIN28B, IL24, TUFT1, FAM50A, HIRA, JADE2, SMARCC1, ABL1, CACNB2, UTP20, ASXL2, MFN2, CDK2AP2, HEG1, USP9X, SLC7A2, PDCD6-AHRR, COG3, PLEKHB2, SLC16A7, AC244197.3,
PGAP3, RAD21, BRD4, MTMR3, NUAK2, DEK, CHURC1, CHAF1B, KIAA0930, ELK4, PGK1, ZHX2, PECAM1, NPC1, SRRM4, EXOC5, MED1, TULP4, TYW5, ORC4, TOMM20, ZNF783, DMXL2, DCAF12, HNRNPUL1,
UGT8, COIL, C21orf91, TMBIM6, OSBPL11, MTURN, NDST1, GOLIM4, ADAR, PCDH9, INPP5F, KDM2A, SRSF3, MAP3K2, USP37, CELSR3, AHCYL2, APH1A, UBE2D3, RHBDD1, BLCAP, NUP58, RDX, DENND6A, EMC1,
FZD6, SLC37A3, ELOVL1, HPCAL1, COPS2, PHTF1, ENC1, SLC6A9, ARHGAP1, EPHB4, H3-5, NEK6, VTI1A, LRRC20, HMGA2, GNAO1, SOX5, RASD1, CCNL2, HMGN4, SPOPL, CCND2, MPZL1, BHMT2, MXRA5,
COL2A1, LRPPRC, FAM171A1, AL365205.1, CCND1, INIP, DNMT3A, SHE, CILK1, SPTSSB, FSD1L, ZBTB11, FBXW2, MIGA1, LPGAT1, NRP1, SLC39A14, BNIP3L, ZBTB34, TIMM29, DPY19L3, MAK16, FRY, ICMT, RAB31,
ARL6IP1, ITSN1, ATP11B, STYX, GSK3B, IPO9, SH3BP2, VGLL3, FOXN3, KLHL12, ANKRD44, YWHAG, SEPTIN2, MAPK1, DNAJB6, AFDN, ESR1, VASH2, MAFG, SORT1, ITCH, CD99L2, RCC1, CDC14B, WDFY1,
PIK3IP1, MED13L, AGO1, TAGLN2, FBXO28, HPCAL4, Z83844.1, GOLGA4, CHMP3, BTBD3, CRCP, APRT, MLEC, PATZ1, CTCF, AGAP3, ZNF609, SEC61A1, SLC27A4, SF3A3, LONRF2, POLR3H, ARMCX1, ARGLU1, RCN1,
NHERF1, FKTN, GOLGB1, SYNJ1, TMED8, BAZ2A, FOXA2, LPP, CACNA1E, TSC22D1, EID1, LARP4B, PPP1R12C, SLFN11, BASP1, KIDINS220, FAM53C, TM4SF1, MLLT3, KLHL2, PTGFRN, LMX1B
